# L-serine metabolic process

Organism: Gallus gallus
Source: Gene Ontology annotations
Aspect: biological process
Evidence codes: IEA electronic annotation

The chemical reactions and pathways involving L-serine, the L-enantiomer of serine, i.e. (2S)-2-amino-3-hydroxypropanoic acid.

Genes annotated directly (3):
- SHMT1 (serine hydroxymethyltransferase 1): involved in, IEA
- CBS (cystathionine beta-synthase): involved in, IEA
- SRR (serine racemase): involved in, IEA

Further genes annotated to more specific terms (5):
SRRL PSPH PHGDH AGXT PSAT1

Identifier: GO:0006563
Synonyms: L-serine metabolism
Parent terms: is a proteinogenic amino acid metabolic process
Child terms with annotated genes: L-serine biosynthetic process (3); L-serine catabolic process (4)
